Organism: Mus musculus
Source: Gene Ontology annotations
Aspect: biological process
Evidence codes: IBA biological aspect of ancestor; IEA electronic annotation; IGI genetic interaction; IMP mutant phenotype; ISO sequence orthology

Genes annotated directly (9):
- Grik2 (glutamate receptor, ionotropic, kainate 2 (beta 2)): acts upstream of or within, IGI with Grik1 (occurs in presynapse) PMID:11985817 | involved in, ISO; IEA
- Adora1 (adenosine A1 receptor): involved in, ISO; IEA
- Drd2 (dopamine receptor D2): acts upstream of or within, IMP PMID:11160501; IMP PMID:15489038 | involved in, IBA
- Atad1 (ATPase family, AAA domain containing 1): involved in, IMP PMID:21496646
- Grik1 (glutamate receptor, ionotropic, kainate 1): acts upstream of or within, IGI with Grik2 (occurs in presynapse) PMID:11985817 | involved in, ISO
- Mdga2 (MAM domain containing glycosylphosphatidylinositol anchor 2): involved in, IMP PMID:38900791; ISO
- Htr2a (5-hydroxytryptamine (serotonin) receptor 2A): involved in, ISO; IEA
- Drd3 (dopamine receptor D3): involved in, IBA
- Prkn (parkin RBR E3 ubiquitin protein ligase): involved in, ISO; IEA

Genes annotated directly: involved in, ISO (4):
- Htr1b (5-hydroxytryptamine (serotonin) receptor 1B)
- Myo5a (myosin VA)
- Grik3 (glutamate receptor, ionotropic, kainate 3)
- Pla2g6 (phospholipase A2, group VI)

GO term: negative regulation of synaptic transmission, glutamatergic
Any process that stops, prevents, or reduces the frequency, rate or extent of glutamatergic synaptic transmission, the process of communication from a neuron to another neuron across a synapse using the neurotransmitter glutamate.
Identifier: GO:0051967
Synonyms: down regulation of synaptic transmission, glutamatergic; down-regulation of synaptic transmission, glutamatergic; downregulation of synaptic transmission, glutamatergic
Parent terms: is a negative regulation of synaptic transmission; is a regulation of synaptic transmission, glutamatergic
Regulates: negatively regulates synaptic transmission, glutamatergic
